Organism: Homo sapiens
Source: MSigDB 2026.2.Hs, GO cellular component

Members (156):
IGFBPL1, NTN3, LGI3, COL22A1, FREM2, THBS2, FGL2, MATN3, NTN5, ITGA6, PXDNL, ECM1, COL4A5, TIMP1, EFNA5, COL6A1, SPN, DLG1, IGFBP5, NTN4, USH2A, FBN2, MATN2, VWC2, COL13A1,
ACAN, CD151, NPNT, LAMB2, COL8A1, HMCN1, ENTPD1, IGFBP2, COL18A1, RSPO2, LAD1, COL4A1, GAS6, LGI4, COL2A1, COL16A1, AMTN, ENTPD2, LOXL2, FRAS1, COL4A3, COL4A4, NTN1, LOXL1, ADAMTS1,
SMOC1, PCOLCE2, COCH, PCOLCE, FBN3, COL24A1, FREM1, LAMC1, RSPO4, CILP2, SMOC2, THSD4, VTN, LAMA2, VWA2, SLIT2, PAPLN, LAMC3, LAMB1, ERBIN, IGFBP4, EGFL6, HSPG2, LAMA3, NTNG2,
SPARC, MATN4, ANXA2P2, LAMA1, MMRN2, BMPER, COL9A3, EFEMP1, IGFBP6, LGI1, CASK, LAMB4, TGFBI, DST, HMCN2, FREM3, MEGF9, FN1, IGFBP3, COL28A1, LTBP4, COL5A1, ACHE, ANG, OIT3,
TINAG, LTBP1, ANXA2, FBLN5, THBS4, MMRN1, CRELD1, POSTN, SERPINF1, RSPO1, PXDN, AEBP1, COL17A1, FBLN2, MEGF11, APLP1, DAG1, SLIT3, LTBP3, LAMA4, NID2, COL4A6, AMELX, RSPO3, LTBP2,
NTNG1, COL15A1, LAMA5, COL19A1, ACTA2, EDIL3, TNC, CILP, EFEMP2, FBLN7, FBN1, RELL2, COL4A2, LAMC2, TIMP3, IGFBP1, LAMB3, CRIM1, IGFBP7, FBLN1, AGRN, P3H2, LGI2, EGFLAM, CCDC80,
COLQ, COL7A1, NID1, NELL1, COL8A2, VWA1

Gene set: GOCC_BASEMENT_MEMBRANE
basement membrane
Exact source: GO:0005604
